Compounds and their targets, DrugCentral
Organism: Influenza A virus (strain A/Brevig Mission/1/1918 H1N1)

peramivir: Neuraminidase (Q9IGQ6; inhibitor; mechanism of action; pKi 9.08; enzyme)
